Compound: CYCLACILLIN
Species: Homo sapiens
Database: Probes & Drugs

Targets (15):
- ALDH1A1 (aldehyde dehydrogenase 1 family member A1): biochemical pActivity 4.95
- CHRM3 (cholinergic receptor muscarinic 3): biochemical pActivity 5.24
- CYP3A4 (cytochrome P450 family 3 subfamily A member 4): biochemical pActivity 4.8
- DACA: inhibitor; drug target
- DACB: inhibitor; drug target
- DACC: inhibitor; drug target
- FBXO3 (F-box protein 3): biochemical pActivity 4.95
- FTSI: inhibitor; drug target
- LMNA (lamin A/C): biochemical pActivity 5.9
- MRCA: inhibitor; drug target
- MRCB: inhibitor; drug target
- MRDA: inhibitor; drug target
- PBP3: inhibitor
- PBPA: inhibitor
- SLC15A2 (solute carrier family 15 member 2): cellular pActivity 4.41
